Set: psmd13
Organism: Homo sapiens
Source: Harmonizome dataset GeneRIF Biological Term Annotations
Set type: biological term
Association: gene-biological term associations from literature-supported statements describing functions of genes
Measurement: association by literature curation
proteasome (prosome, macropain) 26S subunit, non-ATPase, 13. The 26S proteasome is a multicatalytic proteinase complex with a highly ordered structure composed of 2 complexes, a 20S core and a 19S regulator. The 20S core is composed of 4 rings of 28 non-identical subunits; 2 rings are composed of 7 alpha subunits and 2 rings are composed of 7 beta subunits. The 19S regulator is composed of a base, which contains 6 ATPase subunits and 2 non-ATPase subunits, and a lid, which contains up to 10 non-ATPase subunits. Proteasomes are distributed throughout eukaryotic cells at a high concentration and cleave peptides in an ATP/ubiquitin-dependent process in a non-lysosomal pathway. An essential function of a modified proteasome, the immunoproteasome, is the processing of class I MHC peptides. This gene encodes a non-ATPase subunit of the 19S regulator. Two transcripts encoding different isoforms have been described. [provided by RefSeq, Jul 2008] (NCBI Entrez Gene Database, 5719)

Genes (2):
- PSMD13 (proteasome 26S subunit, non-ATPase 13)
- SIRT3 (sirtuin 3)
